succinate dehydrogenase (quinone) activity
Aspergillus nidulans FGSC A4, Gene Ontology annotations

Catalysis of the reaction: a quinone + succinate = a quinol + fumarate.

Identifier: GO:0008177
Parent terms: is a succinate dehydrogenase activity; is a oxidoreductase activity, acting on the CH-CH group of donors, quinone or related compound as acceptor
Aspect: molecular function
Evidence codes: IBA biological aspect of ancestor; IEA electronic annotation

Genes annotated directly (2):
- ANIA_02916 (succinate dehydrogenase): contributes to, IBA | enables, IEA
- sdh2 (succinate dehydrogenase iron-sulfur protein subunit SDH2): enables, IEA
